Organism: Gallus gallus
Source: Gene Ontology annotations
Aspect: biological process
Evidence codes: IEA electronic annotation; ISS sequence or structural similarity

Genes annotated directly (4):
- FOXN4 (forkhead box N4): involved in, IEA
- NEUROD1 (neuronal differentiation 1): involved in, IEA
- NEUROD4 (neuronal differentiation 4): involved in, ISS
- PTF1A (pancreas specific transcription factor, 1a): involved in, IEA

GO term: amacrine cell differentiation
The process in which a relatively unspecialized cell acquires specialized features of an amacrine cell, an interneuron generated in the inner nuclear layer (INL) of the vertebrate retina. Amacrine cells integrate, modulate, and interpose a temporal domain in the visual message presented to the retinal ganglion cells, with which they synapse in the inner plexiform layer. Amacrine cells lack large axons.
Identifier: GO:0035881
Synonyms: amacrine neuron differentiation
Parent terms: is a central nervous system neuron differentiation; part of neural retina development
